Organism: Mus musculus
Source: Enrichr library MGI Mammalian Phenotype 2017
Set type: genes associated with a phenotype

Genes (11):
App, Bbs5, Ccl27a, Ctso, Dpf2, Eps8l3, Itpr1, Ncf4, Peli1, Sh3bp2, ZNF275

Gene list: MP:0005635 decreased circulating bilirubin level
